# PMC6137108 F4

Organism: Homo sapiens
Source: Enrichr library PFOCR Pathways 2023
Set type: genes read from a pathway figure of a published paper
Resource: https://pfocr.wikipathways.org/

Genes (24):
- CRKL (CRK like proto-oncogene, adaptor protein)
- SOST (sclerostin)
- MATK (megakaryocyte-associated tyrosine kinase)
- MAP3K3 (mitogen-activated protein kinase kinase kinase 3)
- BRAF (B-Raf proto-oncogene, serine/threonine kinase)
- YWHAE (tyrosine 3-monooxygenase/tryptophan 5-monooxygenase activation protein epsilon)
- MAPK10 (mitogen-activated protein kinase 10)
- CRK (CRK proto-oncogene, adaptor protein)
- RELA (RELA proto-oncogene, NF-kB subunit)
- BAX (BCL2 associated X, apoptosis regulator)
- IRAK4 (interleukin 1 receptor associated kinase 4)
- ARHGDIG (Rho GDP dissociation inhibitor gamma)
- SHC3 (SHC adaptor protein 3)
- CAMK2D (calcium/calmodulin dependent protein kinase II delta)
- KRAS (KRas proto-oncogene, GTPase)
- ARHGDIA (Rho GDP dissociation inhibitor alpha)
- IRAK3 (interleukin 1 receptor associated kinase 3)
- JUN (Jun proto-oncogene, AP-1 transcription factor subunit)
- HRAS (HRas proto-oncogene, GTPase)
- TRP73
- NRAS (NRAS proto-oncogene, GTPase)
- TP73 (tumor protein p73)
- BAD (BCL2 associated agonist of cell death)
- PRDM4 (PR/SET domain 4)

Study: PMC6137108
